Relations of Homo sapiens GALT in curated interaction databases, through Pathway Commons

GALT interacts with ALDH3B2 (BioGRID) [PMID 33961781]; ARPC3 (IntAct/BioGRID) [PMID 26186194, 28514442, 33961781]; DUSP15 (BioGRID) [PMID 33961781]; GRPEL1 (IntAct/BioGRID) [PMID 32296183]; HLA-DQA1 (BioGRID) [PMID 26186194, 28514442]; KRTAP6-2 (IntAct/BioGRID) [PMID 32296183]; MYG1 (BioGRID) [PMID 33961781]; NFE2 (BioGRID) [PMID 33961781]; NIF3L1 (BioGRID) [PMID 33961781]; NOTCH2NLA (BioGRID) [PMID 33961781]; NQO1 (IntAct/BioGRID) [PMID 32296183]; NRBF2 (IntAct/BioGRID) [PMID 26186194, 28514442, 33961781]; PRKN (BioGRID) [PMID 35256949]; SERTAD1 (BioGRID) [PMID 33961781]; TAF1 (BIND) [PMID 12808131]; TIMD4 (BioGRID) [PMID 33961781]; TMED9 (BioGRID) [PMID 9472029]; TMEM18 (BioGRID) [PMID 33961781]; TNK2 (IntAct/BioGRID) [PMID 25416956, 25910212]; TRIP13 (IntAct/BioGRID/HPRD) [PMID 16189514, 26871637]; UBTD2 (IntAct/BioGRID) [PMID 26186194, 28514442, 32296183, 33961781]; VAC14 (BioGRID) [PMID 26871637].